Organism: Homo sapiens
Source: Enrichr library PhenGenI Association 2021
Set type: genes mapped to variants associated with a trait
Resource: https://www.ncbi.nlm.nih.gov/gap/phegeni

Genes (231):
GDNF-AS1, TRABD2B, LGMNP1, PCBP2P1, FAM53A, LINC02872, H6PD, EEF1A1P22, PBX2P1, GOLGA4, RPS20P25, QRSL1P1, LINC00917, VGLL4, SRL, NMU, HNRNPKP3, NASPP1, DPPA2P3, YTHDF1P1, PPP2R3A, LINC01081, NUDT7, PSD3, PROX1-AS1,
ZNF618, MRPS35P3, MIR4757, ELF2P3, RPS7P7, SUMO2, RPL26P21, KAZN, CLEC19A, FRMD4A, MIR4417, WDR7, RBMX2P4, RPL23AP12, MIR548AG1, RPS16P4, EGLN3, ADGRL3, MN1, ADAMTS18, TMEM65, HMGN1P19, MRPL4, GPRIN3, BUD13,
SPTB, DSC3, RPL9P23, COX6A1P3, OTX2P1, NFYAP1, TRANK1, KRT18P42, NOS2, RPS19P6, RBM43P1, ADGRA1, TPT1P3, SEL1L, MACROD2, RNU6ATAC4P, KIR3DL3, LOC146513, SLC25A5P5, MIR552, RPL17P19, TRC-GCA9-2, UBA52P7, MECOM, MITF,
NIPA2P1, RPL23AP22, EXOSC10, JPT1, PRDX4P2, CDKAL1, MIR5707, HES1, APP, CPLX2, GALNT13, RPL31P13, RBMXP1, EXOC1, TLE1, ARMC7, CATSPERB, GPX1P2, RPS19P5, RNA5SP87, GRXCR1, RNA5SP397, LYPD6, YWHAQP6, RORC,
SCFD2, PCSK6, KCTD8, NT5C, PPP1R14C, ZCCHC3, RPS6P20, MTOR-AS1, LINC01376, RPL15P22, LOC100506834, MIR3144, CTSL3P, DBIP3, LOC101929380, PRMT3, LINC02914, CICP17, PJA2, BABAM2, GLCCI1, TBX18, EPHB1, POM121L12, LOC102546294,
OSR1, FREM1, IPMK, LOC102724247, EIF4A1P1, THAP5P1, TLR3, HMGB1P40, PRKG1, TET2, ZNF615, OLFM1, OSTF1, EPS15P1, FAM32EP, FCN1, SPATA8, RPS15AP34, CRIPAK, NFYC, COL4A1, LINC01618, ASAP1, DAPK1, APOA4,
WDR41, SLC9A9, LINC00939, SNX2P2, NAV3, VPS13C, LOC101927998, UNC5B, MAP3K1, APOA5, BRWD1, FAM201B, LINC00351, RNU7-65P, WDR72, KIR2DL3, BCAS3, SPSB1, SOX12, TMC5, MTOR, LOC101928223, TENM4, PSME2P1, TPK1,
EEF1A1P2, TXNRD1, EEF1A1P14, SMARCE1P2, PAX4, NPAS3, SORBS2, FOXG1, RPL15P15, RPS6P21, MIR302F, PPP4R3A, RBMS3, SND1, TBX3, AGMO, PDE1C, SLC22A16, GPR39, LINC01550, AJAP1, LINC01422, JCAD, MTND5P3, LINC01492,
TDRD15, LOC101928973, MCTP2, PDE3A, SRIP1, CHD7, TRPC7, GRHL1, TRC-GCA1-1, MTERF1, CKS1BP2, ZNF623, MIR557, LOC285692, BTF3P2, MCTP1, TCP1P3, MRAS, RNU6-21P, CISD1P1, NCAM2, RNA5SP215, LOC100129620, ANO4, RPL23AP41,
CHL1, RPS2P24, C1orf94, LINC00923, ARF1P3, SLC25A36

Set: Pulse Wave Analysis
